Organism: Homo sapiens
Source: Harmonizome dataset Allen Brain Atlas Adult Human Brain Tissue Gene Expression Profiles
Set type: tissue
Association: gene-tissue associations by differential expression of gene across tissues
Measurement: gene expression by microarray

High expression (1215):
IMMP2L, ASAP2, URB1, RPS6KA6, RUNX2, ASB9, EEA1, NAA35, SVIL, PHYHIPL, GPR139, YWHAQ, EFCAB14, USP53, XPO5, TDRG1, ARRB1, CD302, SCN3A, YAP1, STBD1, HOXD3, ARL9, LRRC3B, NAT1,
PGM1, HEBP1, MTPN, UST, TES, EYA4, TTF2, HOXD1, LRRC39, CCDC85A, FBXL7, RRS1, PDLIM1, SPMIP4, FOXP2, TMEM70, CRH, KCNB2, CACHD1, C1QL1, GJD2, DOK1, PTPRH, KCNA6, GPR158,
RIMS4, TSPAN12, LINC02249, SYK, FRY, DBT, CALB1, NIPSNAP3A, TOX2, ABTB2, LGI2, RGS17, SEMA4F, FOXP4, FAM20C, GRIN3A, C1orf21, RAP1GDS1, KCNG1, PPP2R5E, CNST, KLHL14, POU4F1, GPR88, TRPC3,
ADAMTS9, TAGLN2, SLX9, HPGD, LINC01116, ASTN2, TPD52L1, EFHD2, PDGFB, NEK6, MICAL1, RIT2, PLAAT1, ASIC2, VSTM2B, BCL2L13, NTRK3, AQP11, MLPH, CCER2, OVOS1P, STXBP6, SULF2, FAM204A, PIP5K1B,
CDKN2A, IGSF3, FGL1, PHACTR2, CPXM2, RPS6KA3, CARD10, MTMR9, HOXB2, TSPAN11, FOXA2, MARK1, MAPRE2, PSMA4, KCNH2, PTK7, AP4E1, ACSL1, AFF1, FHOD1, CAV2, SLX9P1, HAS3, SEL1L2, GSDME,
NALF1, LOC100129434, ARHGAP42, COMTD1, SGPP1, CNIH3, PLEKHA8, SYT4, GPR26, RASGEF1B, BLTP1, LAMA3, GPRC5D, LIN7A, PRMT8, MPPED2, GALNT10, CNR1, CHRNA5, CHST9, KIF26B, CHRNA1, SLED1, LRRC4C, NEU3,
PRXL2C, FAM120A, PARD6G, SNTG2, RAB3GAP1, ENTREP1, NPTX1, PIRT, RBM20, RB1, CATSPERT, ST8SIA6, PLCB4, FAM78B, ANKS1A, FAM184B, ADRA1A, DPYS, MTX2, KCNH7, UNC5B, CALB2, BACH1, PARVB, LINC01260,
ADAM19, FYRD1, IL1R1, PTPRB, TC2N, ECD, MARCHF11, TSC22D1, MYOF, OC90, KCNN2, TRNP1, B4GALT6, PLSCR5, MDFIC, PCSK5, RASL10B, TUBA1C, EPHA8, TMEM150C, CCDC9B, SFRP1, SLC25A29, EXTL2, NBN,
SCGB1D1, GRB10, TADA3, TMEM182, SLFN5, LACC1, RALA, RECQL, CACNA1E, TNFAIP2, ADAM23, CNOT10, FNDC3B, TRMT13, TENM4, CREB3L3, TRPM4, ANKRD27, ARHGEF3, SNAP29, DES, GRB14, LINC01098, NEAT1, NHS,
SKAP1, EPHA7, ATP11A, IRAK1, FRMD5, EGFL6, RENBP, FMN1, RP9P, FKBP14, AAGAB, TIPE3, HSPB1, TMEM131L, PRR5-ARHGAP8, ARHGEF17, TRAF6, CDYL, OPTN, KMT2C, THEM4, NFKBIA, TENM3, HOXD8, KNCN,
ANO10, LINC02693, DPP6, PLCXD2, ZFAND3, FLOT2, LINC00997, SEMA3C, FKBP9, EPHB2, SYNPR, GRM7, TMEM87B, MGC2889, ZMAT4, DENND11, MAPKAP1, LRATD2, MARCHF4, DAB2IP, FANCF, EPB41L1, PAPPA, PDK3, FKBP9P1,
TTYH3, BMP3, SLC17A6, ARL13B, MIR3667HG, ASAH1, LOC283701, TPTEP1, TMTC3, GDAP2, RXRA, GCNT2, CYSRT1, EZR, SAMD9, ANKRD50, NAV2, ADRA1D, SYNPO2L, C20orf96, SERPINB1, DDX52, ECEL1, GRM3, MYO7A,
LPIN2, SOCS2, MAPK4, POLR3G, DNAJC15, ATP10A, PHKB, GCA, PODXL, WNK2, RNFT2, SHISAL1, TCEA3, METTL15, SLC9B2, BCAR3, FBXO33, PTPRD, FGF13, UAP1L1, SHC1, ATP6AP2, NECTIN3, SCD5, ACSL5,
DNM1P46, CENPE, PRDM4, SLC6A17, TMOD3, PLCD3, ORMDL3, C8orf82, PRX, GTF2B, RAB3GAP2, PRKG1, PRKCA, STC2, ELOVL4, ITGA6, KATNAL1, UBE2H, GALT, TRIM16, USH1G, RGMA, TINCR, FAM20B, PTHLH,
ADPRH, MAP2K6, CPLX2, TOR4A, GRIK3, FAT1, P3H2, JPH1, CCDC126, IHH, CLIP3, TGFB2, MSI2, ISG15, SAMD11, CTIF, VSTM2L, DOK5, STT3B, CACNA1G, IFNAR2, SERPINB9, SDC3, SPG21, INTS12,
LINC02914, TTC38, KIF2A, BAZ1A, ELAVL1, POGLUT1, COL14A1, HECTD3, CD109, YBX3, SLMAP, USF2, PTGDR2, SGMS2, VEGFB, NEK7, CD47, GABRA4, JCAD, NEFL, LOXL3, CPNE8, CHRNB1, BRD2, MAFIP,
IRAK3, SRP14, TOR1A, HSPC081, WWTR1, MAP3K8, CYP3A7, ITPR3, ZC3HAV1, CLDN5, USP38, GAPDH, CA13, MSN, ASPG, VCP, HOXB4, SLC16A3, HERC2P2, KLF8, MYO1A, LOC100129361, CLCN5, FIBCD1, RBMS1,
FLJ32790, CLEC1A, CACNA2D1, SLC30A5, KY, DESI1, DDX47, PKP2, TNIP2, PTP4A3, LRP8, EIF2B3, HSPB6, FLT1, PLCL1, ARMH3, MYOZ2, CD58, ARHGAP44, MAN1A2, SLC2A12, SLC7A5, PPP1R10, SAMD5, TM9SF1,
ANKRD34C, TANK, DOCK6, STARD4, DYNC1I2, EML4, HCG22, FRAS1, DKK1, RPGRIP1, NPRL3, ENOX1, PGGHG, SMARCE1, VASP, PRMT6, TNFAIP3, UBALD2, TMEM127, RMC1, MAP1LC3B, PRPH, SEMA3D, FRMD3, CABCOCO1,
ZSWIM4, PAIP1, PPP2R2B, PROS1, SPAG1, AJAP1, GTF2H1, SEMA6D, DUXAP10, CD248, BBS7, DPEP2, CA5B, KCTD20, DGLUCY, AHNAK2, HSD17B12, MXRA7, S100A10, ATP10D, LPP, MFSD2A, BMERB1, ITGA7, STARD8,
USP35, BRI3, SLC16A4, RASSF8, GPR4, LOC389834, ADARB1, TPPP3, HOXA4, SH3BGRL3, SEMA3G, YBX2, ANXA3, HUNK, SNX16, CASP10, TCN2, ALDH1A3, OPHN1, CCDC178, ZEB1, ERG, INPP5D, CBX3, ANKRD29,
MACIR, TMED8, IL10RA, TIE1, ESYT2, NEFM, CERS1, MICU2, MYLK2, HYCC2, RIT1, IPO11, MARF1, PLAT, PALM2AKAP2, BBOF1, SORCS2, GHDC, CRACR2A, TMEM86A, ZNF467, NOTUM, USP13, DR1, IGSF9,
ACTR8, CAVIN2, POT1, TPBG, EPAS1, SEMA5A, GBP4, TIGD4, AKAP1, DHX36, CNTNAP4, OSGIN2, DYNC1H1, XRCC5, SELENON, EIF4G2, SEZ6L, PPP1R11, TRIB1, FAM199X, AVL9, PLEKHA3, PDZD11, AFAP1, TDH,
SMPDL3A, LMO1, CHRNA6, VLDLR, NDST1, TAFA5, FOXF2, NRCAM, NOX5, CGNL1, CASC15, APOLD1, FOXP1, HTRA2, SLC7A2, AFDN-DT, TDRD3, ROBO4, ZNF366, CYSLTR2, HK2, GPR85, SBSPON, TBC1D5, SEC61A2,
DPP3, GLIS3, INPPL1, PTPRO, DDX43, SRP14P1, HOXB6, EDN1, HMGXB3, BDNF, RRAGB, BRAP, ANKRD7, CD34, LRRC70, E2F7, SLC24A3, KCNK15, RGS9BP, CYSTM1, STK17B, FHIP2B, RBMS2, CYP27C1, NEDD4,
ACTC1, MEIS2, KCNH6, PRRG4, DNAH14, LOC284412, LIG4, LOC283788, LINC00482, FOXQ1, CAV1, SENP5, RNF6, SLC71A1, NLK, AGPAT4, NRAS, HOXB3, SLC10A7, HAGLR, PRELID3B, HIP1R, PCNX1, P4HA2, FLJ45482,
CHM, TFPI, FOXC1, FKBP11, PCSK1, KMT5A, GRN, DCAF17, EPB41L4A, GOLIM4, CCDC158, CASS4, CNTNAP2, ID1, CORO1B, LRP1, SCRN1, MACROD2, CD99, PPP1R1A, DRG2, SLC19A1, PCDHB4, SERAC1, ABHD16B,
ENG, FN1, AKAP11, RIPK2, TMEM150A, HDAC9, HIC1, ST13P18, ZSWIM6, MEAF6, AQP1, KYAT3, RGS5, UBE2D3, ASB12, CENPQ, ITIH5, MTND4P12, INPP4B, ATG12, LGI1, KIAA1217, LRMDA, SCML1, IMPG2,
MDFI, HSPB8, PDIA3, LTBP1, PDGFRB, WASHC2C, EHD4, ABCB1, MAP1B, ANXA2R, OR13C2, IL4R, TRPV2, ONECUT1, SLC30A1, MEX3D, COBLL1, MFNG, SLC23A2, ANPEP, ADIPOR1, ARID5B, TLCD2, CPT1A, CELF2,
CDH2, CTSB, RRM2B, SLIT3, CORO2B, FLJ23867, COL25A1, ADGRF5, CALCRL, ANO5, ZNF311, VAT1, HOXA7, SP140L, COL12A1, KCNE4, CCDC141, HM13, TLX2, DBX2, DDX49, ARL8B, SEC62, RHOQ, LOC644450,
POLR1G, ACTR3, APOOL, OR1J4, RP2, KCTD21, PLEC, ATPAF1, RSU1, THSD7B, AGPAT3, GREM2, LARP1, FAM91A1, FLI1, TGM2, PLCB3, SLC25A10, ADGRF5P2, MXRA5, KANK3, CPNE6, PKIA, A2M, WDR1,
PRUNE2, AP3S2, ABCA1, NIBAN2, SWSAP1, ESAM, LDHB, TRAM1, PCK1, HECTD4, STON1, MAOB, CD276, TBX3, PPP1R13L, PCSK2, MLYCD, DENND10, EDN3, BCL2L11, MRAS, GFAP, SLC5A6, TMEM204, EIF2AK1,
CPLX1, NDUFA7, GAB3, HRCT1, SLC36A1, ALKBH6, SLC6A13, ZNF217, RDH12, HOXA5, LBH, CXCL12, MLKL, TEX15, PLXNA4, CCM2L, PNP, GRAP, SPACA3, SLC22A3, CFAP61, NOP9, KRTAP19-2, LOC100288560, P2RY14,
MSANTD3, AFDN, TNPO1, HOMEZ, TDRD10, SH3D19, PEPD, NUFIP2, CLMP, FHAD1, PEAR1, EPDR1, AZIN1, DNTTIP2, GPER1, XAF1, GM2A, SLC2A1, PLCD4, DDR2, KNTC1, TFG, ACVRL1, SLC1A7, SWAP70,
SLC67A2, GTF2H3, ETS1, CFL1, SUMF2, USP18, DDX3X, DYNC1I2P1, TMEM126B, ZMYND15, PLEKHO2, LMO7, LINC00205, FOXF1, KLRB1, ADHFE1, OR6K2, CD44, SMO, PBLD, RUFY3, KRTAP5-8, SLC8A1, HSPA13, PECAM1,
WASHC2A, SIAE, FAM167A, TMEM167A, PTPRG, LOC100289350, CFI, POMGNT2, TUSC2, LNPEP, NFXL1, TMEM88, LGALS1, VWF, ADAM28, CD79A, ADGRL4, GLRA1, TMED5, SLC38A5, CYYR1, CHRNA7, MOB3A, OR2T12, ARHGAP31,
POFUT4, DENND2C, CYB5R5, PLS1, TLE4, GDF11, ENPP7, EIF5AL1, ACY3, STPG1, FGR, TBX2, FOXL2, FGD4, CAPZB, C18orf54, DIPK2B, LMCD1, IL3RA, NR3C1, CCNC, SLC39A12, PLXDC2, C8orf88, TUT7,
VWA5A, STK40, VAT1L, MBD2, OLFM2, RCC2, PFKFB3, MEIS3P1, TLR10, TTC9C, ELFN2, NUDT5, ST6GALNAC1, AUTS2, HIGD2B, TMEM63B, CMTR2, AQP6, HSP90AA1, ZBTB24, SLC67A1, FAS, SSC4D, HOXA3, FKBP7,
RUBCNL, ACER2, JDP2, CAPRIN2, PRKCSH, DAAM1, PLPP4, PIM3, CNTN4, TMEM143, TBC1D15, B3GALT5-AS1, PLBD2, LANCL1, RRAS, ARFGEF2, CDC27, INSYN1, CCL25, COX17, JCHAIN, PLEKHG2, TOMM20L, PRR5, NSMCE3,
LOC388849, MB21D2, NRL, PCOLCE2, NOSTRIN, PARM1, NCCRP1, GATA2, MYCT1, SHC2, B3GALT4, CFAP298, CCRL2, TAF9B, SMPD3, ATP7A, FHL5, CLCC1, PLA1A, SOX11, ABCG2, CEACAM1, UBE2A, OSMR, DTNA,
MLEC, SLC22A13, HSPA5, ATOSB, NEK10, LETR1, DNAJC24, FAM86C1P, SLC7A7, FLJ12825, LAMC3, CCDC163, STPG2, UBA3, SMAD6, ERC2-IT1, EMP1, ZNF317, ETS2, KLHL7, AKT1S1, SLCO2B1, JRKL, ERMAP, NFATC2,
VAMP2, CYB5R3, CSK, MAGEL2, DEPP1, CHMP1A, ACTR2, FFAR4, NOG, TSC22D2, INPP5K, PDGFA, PDIA3P1, GCAT, KIF4A, C1QTNF8, SRGN, PMAIP1, BUB3, LYPD5, DOCK11, SLC6A12, P2RY2, SYT6, OR5K3,
SAMHD1, DIPK1A, LOC100129034, BCL6B, SLC46A1, CARD11, OXSR1, KCNE1, TOX3, SIGIRR, CERK, CLEC2B, CYP24A1, ROBO3, ACSBG1, SLC12A7, FAM241A, APLNR, ASB18, TXNDC17, FBLN5, XRCC4, HOXA2, BGN, TTLL9,
KLF14, DIRC1, GAFA1, TMUB1, SLC39A8, IL32, GLTPD2, ZNF664, IGSF5, VCL, CRIPTO3, STK32B, ZDHHC6, DCTN4, ITGA9, AKAP13, LPAR6, RNF126, MAP3K20, COXFA4L2, LTBR, SLC22A1, RGS3, PRKX, ABAT,
CYP2C18, ASAP1, ADCY4, MATN3, ZFP36L2, PARP12, GPR132, SLC8A3, HAAO, HERPUD1, SOX17, CNTNAP1, EYA1, KLF2, IFI44, ATP6V0E2-AS1, TUBB, DLX3, PALD1, PPP2CB, CENPU, CARMN, SHBG, STRAP, MAGEB2,
SPRING1, ANTXR1, PLD5, ATP13A2, EPS8, TTC39A, ATP2C1, ATP2A1, PC, CLDN16, CAAP1, TLN1, PLXNA3, NDC1, FLJ13224, GTF2IRD1, HNRNPK, LOC729305, PPP1R14B, ATAD1, KPNB1, GDPD4, SSX2B, SRARP, PIP,
LOC401131, CLEC12A, NCR2, ADGRA1, FMO1, HAPSTR1, TXLNA, LINC00574, HEY2, CA5A, SLC50A1, CRYBA2, ZNHIT1, SLC17A5, SST, COL4A3, ZNF208, IL36A, CDK6, SARS2, F2RL2, LOC642852, SFXN1, PPM1E, FMOD,
TERF2IP, ZNF735, CD4, EDEM3, FRMPD3, CHP2, CHRM4, MCL1, ARID5A, SPACA9, RERGL, NFATC1, COL18A1, SEC23IP, IRS2, CDA, SNAPC1, HCAR1, FUBP3, ATXN10, DYTN, LRRC32, HHEX, FOXK2, NFE2L1,
SRPRA, MGMT, CDC42, NARS1, ITGA1, PTPN6, PIGQ, ASIC4, SLC35F6, LINC02381, UTP3, RIN3, SRSF5, UBA7, DNAJC13

Low expression (389):
GAD2 SAMD14 NMB ARLN RELN KHDRBS1 TPTE RYR2 TPTE2P1 VWC2 GPBP1 MRAP2 KCNMA1 ASGR1 KIRREL3 CXCL5 TUSC1 BEGAIN C11orf87 TPTE2P6 CITED2 GABRA1 RNF7 SECISBP2 CALN1
TRIM9 KCNIP4 GAD1 PEX39 PJA1 DNAJC3-DT PHF19 DNAJC27 ZNG1E GRIK1 KCNC1 LTA4H SGSM1 TYW1 GDF10 CREG1 GTPBP8 BNIP3L RTL5 LOC440180 RUNX1T1 KCTD8 KCNK10 NXPH1 GABRB2
ZNF565 DNPH1 NRXN3 COQ3 TSTD1 MCTP1 RSPRY1 RAB3IP GALNT14 FNDC5 FIGNL2 PRKACB GTF2F2 RPL21P44 RPL10A OLFM3 FAM13B LOC145783 KLF12 KCNC3 COQ10A AFF2 BID EGFEM1P VPS37D
DIS3L MBD4 FEM1C COQ7 RBFOX3 FXYD6 FLRT3 SMIM8 CFAP20 RPL21 CITED1 DMAC1 LOC389705 MADCAM1 POLD2 TDP2 BHLHE22 DTWD1 TIAM1 BRK1 NOPCHAP1 CLVS1 CREB1 SLC36A4 PUDP
NIN GMPS CRIP3 EXOSC1 BRINP1 INSYN2A FLJ40288 CFC1 USP47 GPX1P1 PPP1R14C TMEFF2 SYT7 ZNF607 PNOC PDK2 TP53AIP1 KCNB1 ACVR2A UNC13C FZD8 SNF8 FBXO48 PTCHD4 SPHKAP
SLITRK4 FHOD3 ADISSP EPHB6 BRIX1 SLC32A1 UQCRC2 ETFDH NDUFS6 ACTR10 ZCCHC2 SH3GL3 NMNAT3 ZNF473 IFIT1 ATP2B4 IL11 NDUFC1 NT5C3B ISCU USE1 LOC100288911 TLE2 RAMP1 MRPL23
MTCL1 LOC729973 RPL8 GLRX5 HEXIM1 HTR5A FAM50B ZNF658 USP48 RAB3B MYO16 TNNC2 LSAMP PPM1B PIGY ILF3-DT KCNAB1 ZNF79 SDHD SEC63 SEC22A RPL18AP3 TIGD3 CBFA2T3 FLJ44635
JADE1 KLHL41 USO1 NDUFA10 INTS8 ATP5MG FNDC9 PBX4 NYAP2 CRPPA GCHFR KHDC1 CENPV MEA1 NEURL1 MAP3K13 GALNT16 POLR1E PARL NOL4L AKAP7 CD247 ZNF519 PANX2 RPL36
LOC649294 ING1 EFR3B COCH TRIM7 SARNP ASH1L-AS1 LIN52 MTCH1 CSTF3 RPS15 TRPC5 LSM3 TRAPPC11 BMS1P12 KHDC1L ADCY3 FUT9 RAB37 ADGRL3 DDT ARMH4 FDXR RPL13AP3 KCNMB4
STEAP2 EIF1AY H3C1 C1QTNF2 PHPT1 N4BP2L1 HNRNPD SLC12A1 NDST3 SNU13 NDUFA13 C2orf69 PDIK1L DEK MPP3 SRSF8 ZNF10 H3C15 ATRNL1 GUCY1A2 NR2F1-AS1 NPPC C2orf42 ZNF57 JTB
TSPAN5 DCTPP1 SUGT1P3 EIF3L WFDC1 PHLPP2 HAPLN4 C15orf61 UNC5D GNG4 MARCHF5 PVR RPS27A RPS17 TPT1P4 RPL22 PSMB6 GNG2 GLI4 PDE1A ZNF256 ACVR1C LRIF1 LOC730101 RNF139
GSTA4 SLC2A8 SS18L1 RABGEF1 NMT2 HAPLN1 NDUFS3 CLEC4G PPP1CB MYEF2 COX11 ERCC1 ZNF302 BFSP1 GLIS1 UFC1 HMGN2P46 TENM1 POLR2I THOC7 DMKN MCEE NHLRC1 SPOCK1 HSD17B11
SUPV3L1 DMAP1 CNRIP1 ZBTB44 MBTPS2 ZNF507 DENND4A PUF60 RNFT1 ZNF267 HS3ST4 STOX2 SH3GLB2 NUDT9P1 NFIL3 NCOR1P1 RPS21 RNF149 C2CD5 MRFAP1L1 RPL13AP5 ZNF550 TMEM177 RPS4Y1 XPA
ZNF777 RPS5 MGAT4A CUL1 CCDC148 RPL9 ELOF1 RIPPLY2 EID2B RBBP7 GABBR2 RPL32 COPS6 PAXIP1-DT RPS29 EEPD1 RPL13AP20 NUP133 POLR2F RNF34 ANKRD35 UNC5A PCCB PCP4 LOC648771
RPL13AP6 SNRNP25 ALG1L1P MTR MRPL46 SEC61G CDK17 SLC47A1 ZNF135 RSL24D1 SMAP2 CTXN2 RPS3A ITGA8 DLG1 LARP1B TMEM8B CHLSN ZNF564 NUPR2 PRMT1 RPL26 AASDH PPM1K DRAP1
TADA1 GSKIP ZSCAN26 NDUFAB1 TOMM22 CRTAC1 ZBED11 PTPRE COLGALT1 NSFL1C HMGN2 NBAS SNHG29 LOC283861

Gene set: inferior olivary complex, left
